# Escherichia coli Infections

Organism: Homo sapiens
Source: DisGeNET, all sources
Class: Disease or Syndrome

Score 0.3 or more (1):
- ABCB1 (ATP binding cassette subfamily B member 1)

Score 0.1 to 0.3 (7):
- MUC2 (mucin 2, oligomeric mucus/gel-forming)
- NTRK2 (neurotrophic receptor tyrosine kinase 2)
- CCL4 (C-C motif chemokine ligand 4)
- NCF1 (neutrophil cytosolic factor 1)
- CYBA (cytochrome b-245 alpha chain)
- CYBB (cytochrome b-245 beta chain)
- NCF2 (neutrophil cytosolic factor 2)

Score below 0.1, mostly text-mined (30):
- CFH (complement factor H)
- CXCL8 (C-X-C motif chemokine ligand 8)
- PLA2G1B (phospholipase A2 group IB)
- YWHAZ (tyrosine 3-monooxygenase/tryptophan 5-monooxygenase activation protein zeta)
- MCHR2 (melanin concentrating hormone receptor 2)
- PLB1 (phospholipase B1)
- KLK3 (kallikrein related peptidase 3)
- RHOA (ras homolog family member A)
- BDNF (brain derived neurotrophic factor)
- BPI (bactericidal permeability increasing protein)
- STX2 (syntaxin 2)
- FLT4 (fms related receptor tyrosine kinase 4)
- HIF1A (hypoxia inducible factor 1 subunit alpha)
- HMOX1 (heme oxygenase 1)
- IL6 (interleukin 6)
- IL10 (interleukin 10)
- LTF (lactotransferrin)
- NR3C2 (nuclear receptor subfamily 3 group C member 2)
- SERPINA1 (serpin family A member 1)
- PRKCZ (protein kinase C zeta)
- SLC5A1 (solute carrier family 5 member 1)
- SLC16A1 (solute carrier family 16 member 1)
- SOD2 (superoxide dismutase 2)
- TEP1 (telomerase associated protein 1)
- TLR4 (toll like receptor 4)
- PKD2L1 (polycystin 2 like 1, transient receptor potential cation channel)
- INTU (inturned planar cell polarity protein)
- ATG16L1 (autophagy related 16 like 1)
- DBA2 (Diamond-Blackfan anemia 2)
- MIR1976 (microRNA 1976)

UMLS: C0014836
